Organism: Arabidopsis thaliana
Source: Gene Ontology annotations
Aspect: molecular function
Evidence codes: IMP mutant phenotype

Genes annotated directly (2):
- HUB1 (histone mono-ubiquitination 1): enables, IMP PMID:17329563
- HUB2 (histone mono-ubiquitination 2): enables, IMP PMID:17329563

GO term: histone ubiquitin ligase activity
Catalysis of the transfer of ubiquitin to a histone substrate.
Identifier: GO:0140852
Parent terms: is a ubiquitin protein ligase activity; is a histone modifying activity
